Organism: Homo sapiens
Source: Harmonizome dataset HMDB Metabolites of Enzymes
Set type: metabolite
Association: protein-metabolite associations by manual literature curation
Measurement: association by literature curation

Genes (34):
APOA1, APOA4, APOA5, APOB, APOC3, APOE, CD36, CEL, CES1, CETP, CPT1A, CPT1B, CPT2, DGAT1, DGAT2, LIPA, LIPC, LIPE, LIPF, LIPG, LPL, MGLL, MOGAT1, MOGAT2, MOGAT3,
MTTP, P4HB, PLB1, PNLIP, PNLIPRP1, PNLIPRP2, PNPLA3, PNPLA4, SLC27A1

Set: TG(20:4(8Z,11Z,14Z,17Z)/20:3(5Z,8Z,11Z)/22:6(4Z,7Z,10Z,13Z,16Z,19Z))
Link: http://www.hmdb.ca/metabolites/HMDB55599
